Disease: Opiate Addiction
Species: Homo sapiens
Database: DisGeNET, all sources
UMLS: C0524662
Class: Mental or Behavioral Dysfunction

Score 0.3 or more (6):
- PENK (proenkephalin)
- C9 (complement C9)
- CES1 (carboxylesterase 1)
- TTC9 (tetratricopeptide repeat domain 9)
- NAV3 (neuron navigator 3)
- BMPER (BMP binding endothelial regulator)

Score 0.1 to 0.3 (3):
OPRD1, OPRM1, ZNF565

Score below 0.1, mostly text-mined (72):
- DRD2 (dopamine receptor D2)
- OPRK1 (opioid receptor kappa 1)
- PDYN (prodynorphin)
- ABCB1 (ATP binding cassette subfamily B member 1)
- COMT (catechol-O-methyltransferase)
- DRD4 (dopamine receptor D4)
- POMC (proopiomelanocortin)
- DISC1 (DISC1 scaffold protein)
- CRH (corticotropin releasing hormone)
- CYP2B6 (cytochrome P450 family 2 subfamily B member 6)
- CYP2D6 (cytochrome P450 family 2 subfamily D member 6 (gene/pseudogene))
- GRIN2A (glutamate ionotropic receptor NMDA type subunit 2A)
- HCRT (hypocretin neuropeptide precursor)
- OPRL1 (opioid related nociceptin receptor 1)
- SLC6A3 (solute carrier family 6 member 3)
- GAL (galanin and GMAP prepropeptide)
- NLN (neurolysin)
- DTNBP1 (dystrobrevin binding protein 1)
- PPP1R1B (protein phosphatase 1 regulatory inhibitor subunit 1B)
- OPN4 (opsin 4)
- CNIH3 (cornichon family AMPA receptor auxiliary protein 3)
- ANKK1 (ankyrin repeat and kinase domain containing 1)
- ADCY1 (adenylate cyclase 1)
- ARRB2 (arrestin beta 2)
- ATP2B2 (ATPase plasma membrane Ca2+ transporting 2)
- BDNF (brain derived neurotrophic factor)
- CD68 (CD68 molecule)
- CHM (CHM Rab escort protein)
- CRY1 (cryptochrome circadian regulator 1)
- DBN1 (drebrin 1)
- DRD1 (dopamine receptor D1)
- DRD3 (dopamine receptor D3)
- ATN1 (atrophin 1)
- FKBP5 (FKBP prolyl isomerase 5)
- GRK5 (G protein-coupled receptor kinase 5)
- GRIA1 (glutamate ionotropic receptor AMPA type subunit 1)
- GRIN2B (glutamate ionotropic receptor NMDA type subunit 2B)
- GRIN2D (glutamate ionotropic receptor NMDA type subunit 2D)
- GRM6 (glutamate metabotropic receptor 6)
- GRM7 (glutamate metabotropic receptor 7)
- GRM8 (glutamate metabotropic receptor 8)
- HTR3A (5-hydroxytryptamine receptor 3A)
- INSRR (insulin receptor related receptor)
- KPNA3 (karyopherin subunit alpha 3)
- MAOA (monoamine oxidase A)
- MYD88 (MYD88 innate immune signal transduction adaptor)
- NGF (nerve growth factor)
- NR4A2 (nuclear receptor subfamily 4 group A member 2)
- PPP3CA (protein phosphatase 3 catalytic subunit alpha)
- MAPK3 (mitogen-activated protein kinase 3)
- SLC6A4 (solute carrier family 6 member 4)
- SLC18A2 (solute carrier family 18 member A2)
- SNCA (synuclein alpha)
- TCF4 (transcription factor 4)
- TFF3 (trefoil factor 3)
- TPH1 (tryptophan hydroxylase 1)
- VIPR2 (vasoactive intestinal peptide receptor 2)
- TRPV1 (transient receptor potential cation channel subfamily V member 1)
- CD163 (CD163 molecule)
- NRXN3 (neurexin 3)
- CARTPT (CART prepropeptide)
- NISCH (nischarin)
- GHRL (ghrelin and obestatin prepropeptide)
- RGMA (repulsive guidance molecule BMP co-receptor a)
- PARP9 (poly(ADP-ribose) polymerase family member 9)
- ADGRV1 (adhesion G protein-coupled receptor V1)
- MYOCD (myocardin)
- OR2AG1 (olfactory receptor family 2 subfamily AG member 1)
- ZNF699 (zinc finger protein 699)
- MIR132 (microRNA 132)
- TSNAX-DISC1 (TSNAX-DISC1 readthrough (NMD candidate))
- PPR1 (Photoparoxysmal response 1)
